Organism: Xenopus laevis
Source: Gene Ontology annotations
Aspect: biological process
Evidence codes: IDA direct assay; IEP expression pattern; IMP mutant phenotype

Genes annotated directly (9):
- igf1r.S (insulin like growth factor 1 receptor S homeolog): acts upstream of or within, IEP PMID:9492024
- plk1.S (polo like kinase 1 S homeolog): acts upstream of or within, IDA PMID:9831560
- spdyc.L (speedy/RINGO cell cycle regulator family member C L homeolog): acts upstream of or within, IMP PMID:10202150; IMP PMID:10465793; IDA PMID:11730327; IDA PMID:16418484
- spdyc.S (speedy/RINGO cell cycle regulator family member C S homeolog): acts upstream of or within, IMP PMID:10465793; IDA PMID:11730327; IDA PMID:16418484
- stk10.S (serine/threonine kinase 10 S homeolog): acts upstream of or within, IDA PMID:9831560
- zar1.S (zygote arrest 1 S homeolog): acts upstream of or within, IDA PMID:23827238
- zar1l.L (zygote arrest 1 like L homeolog): acts upstream of or within, IDA PMID:22732570
- zar1l.S (zygote arrest 1 like S homeolog): acts upstream of or within, IDA PMID:22732570
- zar1l2.S (zygote arrest 1 like 2 S homeolog): acts upstream of or within, IDA PMID:36278895

GO term: oocyte maturation
A developmental process, independent of morphogenetic (shape) change, that is required for an oocyte to attain its fully functional state. Oocyte maturation commences after reinitiation of meiosis commonly starting with germinal vesicle breakdown, and continues up to the second meiotic arrest prior to fertilization.
Identifier: GO:0001556
Parent terms: is a developmental process involved in reproduction; is a cell maturation; part of oocyte development
